Transcription factor: ZNF165 (zinc finger protein 165)
Species: Homo sapiens
Database: ChEA3 tissue library, breast
Content: genes co-expressed with the factor in samples of this tissue

Co-expressed genes (300):
API5P2 RP11-40B20.1 RAX KCTD15 ERN1 IGKV3-25 RP11-325K19.6 RP3-445O10.1 UBALD2 RPL7AP69 AP000593.6 RP13-238N7.2 RP11-564C4.4 RP13-60P5.2 HSPD1P15 MTCO1P44 RP11-414H17.2 AC138517.5 GAPDHP56 DEFB129 RP11-281B1.2 MAS1LP2 BCRP6 CTB-162E12.1 COX6CP5
RARRES2P6 ZNF852 SRSF9P1 RP11-111E14.2 RPA2P1 CTD-2319I12.3 RP3-435K13.1 ADAM7 MTND2P19 IFNA22P RP11-565H13.3 VN1R11P RP11-108N13.1 CTB-78O21.1 BUD31P2 RP11-666A20.3 ALG3P1 MTND1P27 OR4A48P POM121L12 PRAMEF2 PGBD4P4 IGKV2-26 OR5B21 DBIP1
RP1-232L24.1 RP11-163O19.3 RP11-1021O19.2 SALL4P7 DEFB125 RP11-432N13.2 RPS3AP30 SIX6 RP11-511B7.1 OR52X1P RP11-241M13.2 PLA2G3 RP11-175P19.2 RP11-313I2.13 COX6CP1 SGO1P2 DUSP29 PSMD7P1 AC007041.2 RP11-641C17.3 OR8G7P MED28P4 NECAP1P1 RP11-638L3.2 GUSBP10
OCM NDUFS6P1 MTCO3P42 AL121657.4 AC013474.4 IGKV3D-25 RP11-688H10.1 HOXA3 MORF4L1P5 OR1N1 RP11-646J21.7 MIOX KLF1 TMIGD2 LCMT1 NELL1 RPS26P5 RPL21P103 AC245015.1 C6orf118 RP11-57B24.2 FAM86MP RP11-768G7.1 OR7E26P RPL32P33
SETP22 RP4-791K14.2 KRTAP1-1 SAMM50P1 RP1-76C18.1 RP11-212J19.1 RP11-641C17.1 IGKV2D-26 HNRNPA3P3 ZNF705A A4GNT RPL29P22 RP11-497J7.2 GUSBP6 ATG4AP1 PGAM1P13 KYNUP3 OOSP1P1 AC007386.3 MC2R TIMD4 TPT1P13 LINC03042 RP11-665C16.1 KRT18P46
LINC02914 DNAJA4 SEPHS1P4 TEKT3 SNRPGP14 OR8H1 AC104306.4 MRPS5P4 REXO1L5P KRT25 PBOV1 TEDDM1 RP11-19H6.1 LRRC71 SPATA31D3 PSMA6P4 UBBP2 MYCLP1 RP11-8P13.1 RPL22P18 FAM86B1 RP11-386B13.1 AKAIN1 RP11-310A13.2 FAM201B
ELOCP19 CFAP20DC RP11-404F10.6 AC017079.3 IGLL1 CTC-448F2.6 TRBV6-6 CHMP1B SPACA5B CTD-2262B20.1 ZNF622 THNSL1 RP11-215D10.1 PRAMEF1 INTS6P1 CFAP100 PDE4DIPP1 RP11-1148O4.1 DRG1 IPO8P1 RP11-216N21.2 RP4-654C18.1 GABARAPL1 VPS35L PPP1R3A
OR4A47 LCE1C SIGLEC21P KCNJ5-AS1 AC090453.1 TRAV21 REC114 RP11-145E5.5 PRAMEF14 GS1-259H13.7 TBC1D10A NIFK NDUFAF4P3 RP11-42O15.2 PRTG CYP4F35P AC133644.3 TRIM42 RP11-459D22.1 AC007875.2 ADAM20P2 RP11-313I2.5 RP1-249H1.3 TRIM77 RP11-112N23.1
RP11-157D18.2 RP11-274B18.3 CDK8 UGT2B25P THAP12P6 OR2V1 MARK3P1 CTXN2 LIAS SAP18 SMAP2 GPR65 CELA3A ICOS OR4C4P RP11-122C5.2 OR52M2P KRT8P40 RP11-147I3.1 TUSC2 RP11-793H13.12 NUBPL SPANXN2 KCNA3 RP11-432M8.8
CHRNA2 TINAG RP11-420K14.6 CBX3P2 UBA7 KCNH7 LETM1 BRI3BPP1 STK32A OR8S1 NDUFB4P6 FAM209B IGLL3P RP11-514O12.4 SLC25A52 GARIN4 RPL34P26 BMP15 DAND5 GRID2IP OLAH SLC25A1P4 B4GALT7 SLC19A4P AC109631.1
DNAJB9 UBASH3A POU1F1 RP11-613M10.9 GTF2H2C DCTN2 HERPUD2 RPL7P28 RP4-581F12.1 AP3M1 AC005300.5 TRGVA AC004066.2 EIF4BP9 BEND7 AC092106.2 RP11-1223D19.1 OR51H1 RP11-603B24.6 PABPC1P10 RP11-511H9.3 KB-1980E6.2 RPL30P4 CARM1LP RP1-217P22.2
CD7 KCNG4 OR4A9P BCL2L14 AC004076.7 IGHVII-20-3 NFKBID RP11-133K1.1 TIMM44 AL645728.1 RP11-241F15.5 RP11-438P9.2 LAMB4 ST8SIA5 CNBD2 RP11-522B15.6 RP11-401E9.3 TPT1P2 TPT1P6 GS1-124K5.2 CTD-2647E9.1 RPL37P6 OR4N1P TRGV1 TGM4
